OxyR iModulon
Pseudomonas putida KT2440, iModulonDB, dataset precise321

Regulator: OxyR
Function: Oxidative stress
Category: Stress
Overlap with the known regulon: precision 25%, recall 75%
Method: independent component analysis of an RNA expression compendium
Expression variance explained: 0.72%

Member genes:
- katA (PP_0481): Catalase [Energy production and conversion]
- trxB (PP_0786): thioredoxin reductase [Energy production and conversion]
- PP_1834: conserved protein of unknown function [Function unknown]
- PP_1835: conserved protein of unknown function
- PP_1836: putative metal transporter, ZIP family [Inorganic ion transport and metabolism]
- phnW (PP_2209): 2-aminoethylphosphonate--pyruvate transaminase [Amino acid transport and metabolism]
- PP_2309: conserved protein of unknown function [Replication, recombination and repair]
- ahpC (PP_2439): peroxiredoxin, alkylhydroperoxide reductase - small subunit [Post-translational modification, protein turnover, and chaperones]
- ahpF (PP_2440): Alkyl hydroperoxide reductase subunit F [Energy production and conversion]
- PP_2441: conserved protein of unknown function
- PP_4871: putative lysine decarboxylase family protein [Function unknown]
- PP_5373: Rieske 2Fe-2S family protein [Inorganic ion transport and metabolism]
